pyruvate dehydrogenase (acetyl-transferring) activity
Danio rerio, Gene Ontology annotations

Catalysis of the reaction: N(6)-[(R)-lipoyl]-L-lysyl-[protein] + pyruvate + H+ = N(6)-[(R)-S(8)-acetyldihydrolipoyl]-L-lysyl-[protein] + CO2.

Identifier: GO:0004739
Synonyms: pyruvate dehydrogenase (lipoamide) activity
Parent terms: is a oxidoreductase activity, acting on the aldehyde or oxo group of donors, disulfide as acceptor
Aspect: molecular function
Evidence codes: IBA biological aspect of ancestor; IEA electronic annotation

Genes annotated directly (2):
- pdha1a (pyruvate dehydrogenase E1 subunit alpha 1a): enables, IEA
- pdha1b (pyruvate dehydrogenase E1 subunit alpha 1b): enables, IEA; IBA
